Disease: Klatskin's tumor
Species: Xenopus laevis
Database: Alliance of Genome Resources disease annotations
Description: An intrahepatic cholangiocarcinoma arising near or at the confluence of the right and left hepatic ducts.
Identifier: DOID:4927
Synonyms: hilar cholangiocarcinoma; hilar cholangiocarcinomas; hilar cholangiocellular carcinoma; Klatskin's tumour; Klatskins tumor; Klatskin tumor
Parent terms: is a intrahepatic cholangiocarcinoma
Evidence codes: IEA electronic annotation

Associated genes (10):
- arid1a.L (AT-rich interaction domain 1A L homeolog): implicated via orthology, IEA based on ARID1A (Hsa)
- arid1a.S (AT-rich interaction domain 1A S homeolog): implicated via orthology, IEA based on ARID1A (Hsa)
- gata6.L (GATA binding protein 6 L homeolog): implicated via orthology, IEA based on GATA6 (Hsa)
- gata6.S (GATA binding protein 6 S homeolog): implicated via orthology, IEA based on GATA6 (Hsa)
- kmt2c.L (lysine methyltransferase 2C L homeolog): implicated via orthology, IEA based on KMT2C (Hsa)
- kmt2c.S (lysine methyltransferase 2C S homeolog): implicated via orthology, IEA based on KMT2C (Hsa)
- krasl.L (KRAS proto-oncogene, GTPase like L homeolog): implicated via orthology, IEA based on KRAS (Hsa)
- krasl.S (KRAS proto-oncogene, GTPase like S homeolog): implicated via orthology, IEA based on KRAS (Hsa)
- prex2.L (phosphatidylinositol-3,4,5-trisphosphate-dependent Rac exchange factor 2 L homeolog): implicated via orthology, IEA based on PREX2 (Hsa)
- prex2.S (phosphatidylinositol-3,4,5-trisphosphate-dependent Rac exchange factor 2 S homeolog): implicated via orthology, IEA based on PREX2 (Hsa)
